Organism: Homo sapiens
Source: TFLink, small- and large-scale evidence (part 3 of 4)

Targets, continued:
ADD2, AKAP10, LRRC4, DEFB136, FZD4, SNAI1, MLLT3, H2BC26, PLCXD1, DNPEP, SOS1, CMPK1, ITPRIPL1, GOLPH3L, SESN1, EIF3E, LYSMD3, INO80C, RSAD2, TPST1, EDC4, SCN4A, TBX4, HSD17B1, LRCH1,
GNAS, TBC1D19, PRND, PCF11, NAA40, SUV39H1, CCDC192, LIN7C, PCDHA7, SNTB2, MIEF2, SARM1, CAMK2N1, CSTF2T, WSB2, NEURL2, HSF2BP, SPCS3, VPS26C, RPIA, PREB, CLDN7, LYRM7, BORCS5, LOC112694756,
KLHL20, GPAA1, COA3, USP36, MSMO1, HNRNPM, TRBJ2-2, GATAD2B, LRRC47, ARHGAP15, JAZF1, WASHC5, SOCS5, DTHD1, PFKP, PPP5C, RALYL, UBE2D1, FAM78B, COBL, PTPN13, IL15RA, UBALD1, POFUT1, NUP42,
RAB17, MEGF8, CMTM3, LARS1, FLVCR2, SEC16B, FRMD4B, HARS2, PNPLA8, PCDHAC2, ORC6, MAL2, DEGS1, PLCD3, CD99L2, TEX22, ZBTB8B, CCDC150, S1PR5, FADS1, RCE1, TMEM229B, AKAP3, SESTD1, ZNF763,
CDK15, SMIM14, TRAPPC2B, ANKMY1, CRACD, WDR90, ATP6V1C2, CD36, DNAJC16, HSPA4L, NUBPL, CTSB, RIOX2, PTPRE, HHAT, GPR137C, PGM2L1, MISFA, UBTF, GNPAT, TRBV13, CLDND2, RASEF, FIMP1, MED14,
NRXN1, PRKAG1, TRIM24, NDUFV3, PARP16, A1BG, PIBF1, FNDC11, PARP10, SGF29, TTN, OLFML3, TDP1, NUP37, RHEBL1, TM7SF3, DGKZ, CDC73, BDH1, PRIMPOL, BBS2, CLN8, WIPF1, CFAP20, CCDC39,
ADCY7, CYP2R1, DNAH7, TRIM45, SPIB, IGLC1, PTPRD, GPR146, NEK8, RPL22L1, CCL15-CCL14, SLC25A20, CABIN1, MOV10, ZNF284, ABCF1, RND2, PACRG, ELOC, SMARCAL1, GADD45G, MED22, MID1, ZNF286A, H2AJ,
MTERF1, DRAM2, DPP7, MTMR4, TIMM10, DCAF5, LEPR, CYB5D2, LRRC46, AANAT, ATXN10, GLUL, SLC68A1, G3BP2, MVP, PCTP, PIGX, SRM, PIAS4, PSMA2, HRH1, RAB6B, EEIG2, PTER, SEC31B,
PLAAT2, STBD1, ISG20, ACOX1, POLH, RGL3, ERCC4, ATP5ME, METTL25, PHLDA1, EPB41L2, ASH2L, WBP1L, AGTR1, RFC5, SULF2, EPHA3, MAPK8IP2, POP5, CLMN, TASOR, CXADR, RLIM, MRPL18, CAD,
FANCB, PPP1CB, CNGA1, CKS2, C2, DONSON, CDK5R1, PDZRN3, AFF1, ZNF574, TMEM167A, APOBEC3D, ELOVL3, ZNF682, GEMIN5, MTMR10, NRIP1, SLC7A7, ALS2, CNPY4, DST, ANXA6, ATP5F1D, NGLY1, HMCN2,
CD34, ARSG, ZRANB2, USP39, ZCCHC9, PAGR1, ZNF394, CDK2AP2, TRMT44, ABHD14A-ACY1, CEP126, BICD2, LGALS8, FAM89B, RRS1, CNTRL, ZNF880, JMY, PLEKHA8, HPF1, RAB36, ZNF462, LUM, NIT1, N4BP2L2,
MFNG, THRSP, CSNK2B, PSPH, PACSIN1, SLC34A2, TRIB1, PKMYT1, PRRG2, AAMP, APOBEC3C, TRMO, NOVA1, ERMP1, CMKLR2, CDK2, DCLRE1A, LMBRD2, SLC2A8, C19orf48P, IPO11, LAMC1, ZNF638, SMARCA5, ZFYVE28,
CABP7, ZBED8L, ERFL, CD200, FAH, C22orf46P, CD84, SPATA2L, PPP2R1A, WDR74, HGSNAT, NSG2, ATP2B4, MAGI3, VGLL3, ZNF783, GNPDA2, MRPS15, ANKDD1A, CTNNBIP1, ATP8B4, TSSK3, ATF2, GADD45A, MYOM1,
NMI, HERC3, SLC25A37, CCDC57, PLPP5, MRNIP, XYLT2, FRY, SCAND1, ARPC2, PNPLA4, COMMD10, BEST1, HPSE, RHEB, DNAH5, TAMM41, ZKSCAN2, ZC3H7A, ZCWPW2, PTEN, TMEM234, ZNF749, HMGN4, RSRP1,
C11orf91, AADAT, UTP25, ESCO2, TMEM198, PCDH17, STUM, ETNPPL, ZNF721, PIP5KL1, SON, PLA2G12A, BCL2, MYO15A, LHFPL2, MAZ, ITCH, SARAF, GET4, TCIRG1, TSACC, SNX10, LIPT2, CIPC, WARS2,
SLN, GORAB, AP5Z1, EEF1AKMT1, SLC9B1, EME1, SERPINB8, ADAT2, GALNT6, ZNF107, KLK2, ADHFE1, KLRK1, VAMP4, NEMP2, ZMAT1, GOT2, SRD5A1, FBXO32, CIC, KIF26A, TMEM121, SDK1, IKZF2, CAPRIN1,
APLP1, ROBO4, ZNF74, TP53BP1, INSIG1, NT5DC4, MPP1, RIPK4, ZNF438, APOC2, ATP8B2, MAP1B, NUCLEOLIN, OR2A14, FBXO43, ACTR10, FUCA1, GON7, IYD, BEND6, MCMDC2, CNIH4, ATG16L1, NOP14, GPRC5B,
ANKRD53, IKBKE, C4orf36, MATK, MRTO4, FAM161A, ZNF385A, SEMA4B, SKIC3, NKAIN2, ZNF221, DNHD1, C11orf52, GSTA4, PTGIS, PCBP1, BCKDHA, NFYB, PEPD, TPRA1, CPLX2, CS, SCMH1, C4orf33, SOWAHB,
FAT3, ZNF506, JMJD8, TAF12, TNNC2, TRAPPC13, LPAR5, ZBTB42, SUN1, CACYBP, ADARB2, IMMT, DHX33, TAF1B, VAMP8, APP, GOLGA8A, CBX3, KLHL42, UNC5A, COQ3, LARP7, ST8SIA6, GYPC, MCOLN3,
CCT2, RNFT2, CYBC1, GGH, NCAPD2, HOMER3, LASP1, RGS12, KICS2, ATP2A3, IFNGR2, RAB3IL1, ADRB1, LUC7L2, PRR36, SRRT, CXCR4, TFCP2, TET1, CD8A, ZNF559, MFAP3L, HEATR5B, LMTK1, CSRNP2,
TMEM18, GMIP, MFAP1, NUDT5, CALD1, ADA, PBK, BAG3, ST3GAL2, PDE6B, TMSB4X, SEL1L, RAD9A, SPSB2, ARPC4, FAM221B, INSYN1, NUDT3, DYNLL1, CASP1, PPP4R2, COPS2, DYRK3, GABPA, CDH11,
CPSF2, B3GNT8, RNF11, HMOX2, NFKB2, PSMA1, CLK3, EHD3, SGMS2, TTC38, TMPRSS6, CFAP20DC, SLC29A2, ZBTB25, DGKG, RHBDD1, B4GALNT4, DNAJC19, MAP3K8, SMNDC1, TCHP, MRPL21, HSD17B14, PYDC1, CPEB4,
BLOC1S3, BROX, ERO1B, ZBTB9, CRYM, TLCD5, NARS2, CSNK1G3, MED16, NCKAP1, GIPC2, GRPEL2, DACT1, TIMM8B, NFATC4, SETBP1, UBXN2A, ATG10, ZNF664, PFDN4, MPRIP, DAAM2, FER, TSNAX-DISC1, DEXI,
ATG2A, PATL2, MTRR, SLC27A5, SNAP25, TANK, CHCHD7, AKR7A2, PFDN5, POC5, KIF15, STX8, TM6SF1, TSEN54, TXNDC9, DEPDC1B, PARP8, ZNF718, C8G, ICAM3, SLX4IP, MXD1, PIPOX, PIP4P2, MFSD12,
EARS2, DNAJC5, NSRP1, PHF20, CLUH, SCN1A, RAB9A, WRAP73, ANK3, CLPTM1, UPF3A, CRYL1, CHPF2, SINHCAF, DHX40, REV1, PTGR2, TMEM175, ANTKMT, CST6, MROH6, FKSG59, MIGA2, WDR31, GATD1,
PTCD1, SNRNP48, TCEAL9, PRPF8, DYNLT2B, SCFD2, CBR3, RAG1, GPR152, IRF9, GPT, SLC2A14, CDK5RAP3, CHST4, MNAT1, MARK3, MFAP3, REV3L, ZNF562, TMEM14B, BCAS2, GNMT, RBL1, VEGFC, SPATA2,
MKI67, SNX13, WDR87, ZNF674, NPM2, MBLAC2, PALMD, MCM2, ESPL1, RHOQ, FHIP1A, BCAS3, SLC4A3, MRPL17, B4GALT1, ZNF223, OAZ1, RIMS1, AKAP9, BTBD7, AHDC1, NKX3-2, NOSIP, CCNT1, LRWD1,
MTCH2, PLEK2, PRSS2, BNIP3L, ITPK1, HARBI1, NIM1K, IRX5, RXFP4, PPP1R9B, ZNF230, NOC3L, GTF2H3, SZT2, DHRS3, HS3ST5, KIF26B, SKP2, PBX3, TSFM, NXPE2, TMEM43, C19orf33, GRHPR, EIF4EBP3,
RANBP1, SLC26A4, WRNIP1, PELI3, MOSPD3, NUAK2, ARHGAP44, SLC35B3, AGPAT4, SPOCD1, CBARP, PIGQ, MTUS1, CAV1, ABHD17A, IRF3, MT-ATP6, MRPL33, DDOST, CTBP1, SEZ6L2, RAB11B, KCNS3, GABRA6, MTDH,
CFDP1, PINLYP, TRIM62, SEMA3A, CDH2, PGM3, ENO4, ZC3H11D, TPI1, GET1, GPATCH11, POLD4, ABTB2, BRD3OS, NNT, KLHL32, RELT, KCNK12, AREG, TAOK1, INIP, ATXN2, TRIM15, TRIB3, REX1BD,
TTI2, SMARCC1, ARHGEF6, MAD2L2, POLR2J3, CFAP70, C3orf38, RASA2, NENF, MTX3, EIF2AK3, INKA1, ADGRF1, FKBP9, ZNF2, ZSCAN18, PWWP2A, PARP3, SIL1, ULBP2, ZWILCH, TMEM191C, ENY2, ZNF148, MTUS2,
TDRD7, MCRIP1, G6PD, CNIH3, PCDHGA11, KIDINS220, IFT20, ELP5, SYN2, ABHD14B, CCDC146, DUSP3, TMEM183A, MTPN, PPM1A, RNF212, COL9A2, FMN1, THOC1, ANKRD13A, RAB13, ATP5MK, GPR55, AKR1B15, YBX1,
SLC26A1, TNRC6C, MUC2, NCOA4, GJB3, SULT1C2, GTF2IRD1, COPS8, IRAK1BP1, LBH, FRA10AC1, PTPN22, NR1I2, SAP130, SLC39A7, TTC28, MED13, MAP3K6, GSAP, CDK19, ZNF7, PITRM1, DHODH, RAD21, KCNH1,
WFDC3, TSPAN15, ECSIT, RUFY1, PCDH12, IFT81, MARCHF3, PRR15L, SGCA, FOXA2, SRR, ZFP90, TAF15, PRKCA, KCTD19, RALGAPA1, ZNF280D, SPRY1, NRSN2, SLFN11, RPP30, PGBDF, DUSP7, TTLL13, TBC1D14,
PARS2, NAGLU, DRAP1, SLC9A5, SERP1, GLE1, PICK1, HEY2, IL17A, PPP2R5C, RP1L1, UBN1, HS6ST3, TRIM23, PPCS, ATP2C1, MRS2, RNF128, MON2, MAGEB4, ITGB3BP, CFAP276, GFOD1, HR, FSCN1,
TRIM32, FASTKD5, INTS11, HPS1, MARCOL, RRAS2, MAP3K10, CCDC22, POLM, CGGBP1, SMYD4, MCM8, EDEM2, ACAD11, HIVEP1, MCM5, UBR4, PNKP, MLKL, LSP1, CLCN4, TRMT2A, IFNAR1, SIRT6, PHPT1,
RAB6A, TRIOBP, ZNF778, TXNL4B, EPB41, CCDC159, METAP1, TMEM256-PLSCR3, RIMBP3, GCC2, E2F4, MIPEP, TMEM87A, CAMKK1, SARNP, SLC30A7, PRDM14, FOS, TNK2, LRRC8A, SAPCD2, SYT7, AKAP12, PLEKHA1, MAP3K13,
ERG, KBTBD7, SSU72, FOXP4, RGS22, LRRC27, KCNK13, CDC42BPA, ATP7A, E2F7, TIGD1, RNF216, MAD1L1, BUB3, TMEM127, TMEM273, DMAP1, R3HDM4, ZNF782, TBX2, PODN, ZNF14, KIAA0040, NOP9, DGKE,
GTSE1, CFAP68, SSH1, PTP4A3, LETMD1, INS, USP9X, COPB1, MT-ND4L, SEC61A2, C2orf68, STARD6, NF1, TAS2R42, CLSTN1, PPIL6, TEKT1, PANK4, CPLX3, XXYLT1, ADAM8, PANO1, ACTR3C, MICOS13, FAM3B,
COL11A2, CPSF6, TRIM6-TRIM34, ZNF564, PLCH1, VPS37B, FAM13C, SSUH2, SEMA7A, B4GALT4, SLC16A6, CENPV, STRBP, SMARCA4, OTOP3, CD58, NDUFS7, FBXL13, EGFR, TRAPPC5, CREBZF, CRYGS, ZCRB1, CLDN12, RASAL3,
SPICE1, SFXN2, USP47, LRP3, BCL2L13, KCTD11, INTS10, F2R, SIRT3, NKTR, RB1, DTX3, ARMC3, NALCN, ZRANB3, CRISP1, DENND11, OSBPL1A, ZNF625, ABCB1, NPC1, IRAK3, OGT, INCA1, DGAT2,
TIGIT, CLCN6, ADRM1, IRX3, KAT2B, SMIM19, FLYWCH2, UBE4B, GABARAPL2, DDR1, PTPRF, TMEM200B, NUP214, SLC22A15, ADAP2, IVD, SP100, ATP2A1, ZMPSTE24, TRAJ48, NSG1, OTUD1, TMEM176A, SLC67A1, LZTS3,
RAN, LRRFIP2, ACBD3, TNIP1, FBXO3, POGLUT1, NAPEPLD, ARL14EPL, OCEL1, BLTP1, TJP2, NECAB2, RBFA, LYRM9, ZNF703, KRTAP9-2, PDIA6, TCF24, BAP1, ROGDI, CIP2A, PIK3R1, PSMG2, SUGP2, PRSS3,
PIGC, SETD7, SLC12A4, KIR2DL4, MTHFS, PCSK4, ANKS3, BRCC3, CFAP58, NEK10, ZNF71, TAF4B, KLK7, PRPF19, BRD3, MIF, RIPK2, GABBR2, SIX4, SP140, GOLGA7B, DNM2, PA2G4, ZNF695, STK10,
ANXA5, CADM2, CEMIP2, RPS19, GRAMD2A, ZNF639, MTFR1L, PRR5, HMGCL, PPP2R3B, BLOC1S5, SLC12A2, CALM1, DCTN2, LAMB4, VDAC2, PLPP6, ENKD1, SCAF1, FOXO4, DNAAF5, SCN2A, MAGT1, GXYLT2, NQO1,
LOC102723971, NDUFA13, SLC35F3, SPRY4, CFAP65, PIEZO1, AR, AMIGO2, ZNF827, PCDHAC1, KIN, PRR13, RPL18, BRF1, CENPQ, DEPDC5, NKPD1, SPC24, RGS10, CAPN15, PAFAH1B3, DEDD, SNX21, FAR2, SNAP23,
ZNF692, MRPL34, TAF6L, MAFK, LTBP4, ELOF1, POMGNT1, C9orf50, GPR87, TP53, BIRC3, POLR2L, ZKSCAN8, MEIS1, APH1B, CCNT2, TRAJ44, SMIM29, CYFIP1, CTSA, RBSN, ZNF20, MGRN1, CLEC16A, GSDMA,
ILK, KCNV1, EPC2, RBM47, SPPL2B, BSPRY, TBCD, WDR43, TAF6, RANGAP1, MVB12B, ECHDC2, FBXO47, FOXJ3, PLEKHG4, PACC1, ME1, HMMR, CLDN11, COX6A1, VRTN, TEX15, GRIK4, SSNA1, RFPL2,
CEP89, ABHD3, RND3, CEACAM7, PAFAH2, GPC1, SYBU, IGLC7, SND1, MSH3, APBA3, TPST2, GALNS, SRPRA, CRABP1, ACTB, JKAMP, CRIM1, LGR4, SLC33A2, CFAP126, VASH1, CTRB2, FGF1, CREB1,
METTL4, MTIF2, HNMT, FIBCD1, RSL1D1, PNP, DNAJB14, CNOT3, MED23, ACAA2, OSGEP, IDI1, MTLN, TSPAN18, TEX55, SUZ12, RTTN, RXFP1, NODAL, SELENOV, DNAJC30, ZNF530, SOCS1, RPRD1A, WWC1,
PSMB9, INTS5, ENG, CEP83, KCNK6, UPF3B, PAN3, PALM2AKAP2, PER3, PCM1, CSF2RA, PRKCD, TSC22D1, NICN1, ZNF669, SAT2, DDX24, FSIP1, PALS2, KCNT1, ZNF343, PEX13, KCNG3, STIMATE-MUSTN1, UBA1,
SUMF2, ECI2, GOLGA3, SLC40A1, PI16, IL2RB, TIMM13, IMPG1, NMUR1, BMI1, CHURC1, TNFRSF18, TMEM130, LHX4, PCDHA11, HSPH1, CDC123, ATP5F1C, IP6K2, GK5, FAM131C, MRPS18C, THPO, KLHL25, DDAH2,
GALNT2, PELI2, DYNLRB2, FBXL9P, HIRIP3, PLCG2, CHD4, PDE5A, KGD4, C1orf198, PET117, UNC45A, PRC1, GAB2, C3orf49, KLRF2, PAF1, C11orf97, NCR3LG1, GRK3, MCM3, DCAF17, SEC24B, TES, DIMT1,
RGCC, KYNU, WTAP, MLLT6, ZNF507, DUSP16, AMBRA1, ACOT13, WEE1, RSU1, CCNL2, H2BC17, PRMT6, TRAPPC1, CXXC1, SALL1, RCBTB1, YAF2, ST6GAL2, LAMTOR1, TRUB2, C2CD4A, MMP7, WAS, ZNF714,
SLC35B4, ZNF680, FAM8A1, KRTCAP3, ADRA2C, NANP, EPN3, DNAJB2, KLHL21, ACTG1, UST, TGM2, KLHL33, BEST3, AMN, PDLIM3, NECTIN1, MAPK7, SMPD4, CDK5RAP2, UBE3A, GRIPAP1, ZKSCAN5, EMG1, KIF16B,
ZNF746, STAG3, FGF22, BUD31, ANGPTL4, TIMM23B, TYK2, HABP2, DPM1, SLC35D4, KPTN, BEX2, TOX4, GXYLT1, GEMIN2, RINL, AKNA, SERINC5, BHLHE22, LIMCH1, AP5S1, UNC5CL, UNK, UBB, CCDC177,
HIBCH, COMMD3, VDAC1, TMEM131, TAS2R1, RNF40, TMEM167B, TENT4A, FYB2, SIT1, DDX41, KIAA1328, RPS9, ERGIC3, LNX2, HNRNPA0, GRK2, THRA, AP4S1, NPW, XPOT, MICU3, SAMD11, SMPDL3A, BST2,
RAB38, FAM187A, LY75, USP28, UGGT1, RNF185, ZNF133, ZNF513, ALDH1L1, LDHA, ST20, KIZ, THAP8, VSNL1, HS1BP3, ODAD4, CHST6, FADD, ITGBL1, VPS53, RAD54B, GINM1, SEH1L, ZNF250, CNTN1,
NR2F2, ZFR2, NHLH1, MAP7D2, TMEM168, SECISBP2, NRG1, NCOR1, ZCCHC3, AURKAIP1, FAM171A1, SMARCB1, ARHGAP9, MAP2K5, LRRC42, TKFC, TANGO2, DUOX2, RPL10A, GSE1, SDSL, INTS4, ZNF362, TBC1D16, ACADSB,
ALDH4A1, ERRFI1, GOLGA8B, CLTRN, PDE4DIP, APOL6, FAM228B, RYR2, ARVCF, ARL3, FCER2, NGFR, VXN, SPRY2, ERLEC1, PPM1K, C1QTNF8, UGT1A6, CSRNP1, MAP7D3, NUP93, RNF103, FAM156A, CDC23, POFUT4,
ZNF823, KIAA0825, DNAJB4, SLMAP, SLC5A3, ACBD7, EIF4EBP1, ARID3A, ABRAXAS2, HCFC2, AHCTF1, CD300LF, ZNF484, HERC6, MED29, INSRR, MAP7, PCDH9, FLNC, SFXN3, SMARCC2, NUAK1, PAEP, S100A10, NLRP4,
NT5DC3, ETFA, ATP6AP1L, NANOS1, TRDMT1, C15orf40, ZC3H13, HAS3, PHF13, AGFG2, MLST8, NOL7, HK1, PRRG4, RPLP0, NUDT19, KDELR1, KIF13B, RSRC1, RPS13, ACAP3, CLPSL2, VTCN1, TCP11L2, TINAG,
CC2D2B, MED12, CCDC86, MTF2, RUFY2, LGALSL, UMODL1, C5orf34, TVP23A, BACH2, CRB2, NDUFA5, GK, TLR4, PPM1D, MATR3, ZBED3, CHIC1, TNRC6B, EIF2S1, USP31, MMP20, PLXNA4, FGFR2, ADPRM,
GON4L, SEMA3C, M1AP, PTPRH, CSNK2A2, PKN1, EIF4E, BICD1, ZNF235, NCAPD3, PAXX, AGPAT1, CHADL, CDADC1, CRACR2A, MED27, PRMT2IP, DNAI3, CLSTN3, LRRC71, CEBPB, ITGAL, AZIN2, PRR5L, JUNB,
PHTF2, TSLIG3C, TMX4, RADX, FUT8, NECAP2, ENTPD5, C5orf15, ALCAM, PRRC2B, TMEM214, MBD5, TIFA, NUP54, CACNB2, CYP1B1, TAC4, LRRC43, IGLV3-27, C5orf52, FSTL3, ASNS, HSPE1, PARP1, IGFBP3,
ZNF420, GALNT10, ASAH1, TOLLIP, GLS, MYDGF, ARFIP1, PRKCB, SLC26A11, MEI1, KRTAP5-8, SAMD10, PREX1, TTC33, MBIP, PLOD1, APRT, TNPO2, DHX15, RRM1, TMEM218, RAB1A, HADHB, OXT, TRIR,
DDX19A, PROS1, IGDCC3, TRABD, KITLG, MOGAT1, GYS1, GSTO2, EP400P1, UQCC5, IL6ST, NAXE, NRROS, C1orf122, TLCD2, RGL4, SLC25A6, ZNF112, PTMS, DPP3, CNNM4, ZNF846, KIF18A, NMNAT1, EVI5,
NRP2, TOMM7, MYO5B, PCBP3, FCRL3, POLE3, ZNF350, DENND6A, GZF1, PFKM, ALDH7A1, FUT2, SERINC1, SPTBN2, GPS2, SLC60A1, SH2B1, C2CD4C, MAMDC4, HSD11B1L, MYO18B, SMCHD1, ANKRD36C, UBA6, IL7,
ZNF804B, PUS3, SENP3, TMEM161A, PDIK1L, NR2C2AP, MEPCE, ABHD2, EIF2AK1, RRAD, TMEM239, SIN3A, NIPSNAP1, CAPN7, TMEM237, SOD3, NSL1, COL8A1, IFI30, SUPT5H, KNTC1, TRAJ24, MSLN, PSMC3IP, MMP1,
TBX18, ERMARD, SPACA9, HMBS, IRGC, HNRNPUL2-BSCL2, RPL37A, MME, IGHM, CHEK2, RNF215, BTD, MOB3A, ALKBH3, MAP2K3, INPP5B, DGCR8, ZNF787, GAK, RGMB, DBR1, GARRE1, SLC25A44, NTNG2, KDR,
CLDN19, CHAF1B, TYSND1, CCDC197, KCNIP4, PABIR2, WNK4, CDCA4, NBN, IGHD3-10, PBOV1, ATXN7L3B, GNG3, ZNF416, HACL1, ZNF277, YWHAH, RIF1, ADCY9, TRPV2, DDX19B, TIMM29, ALOX12B, GLI3, ZFP91,
ME2, RBM17, RIPK3, NFATC1, PCNT, KLF10, FRMD4A, DPP10, SCARB1, PLA2G4B, NUP188, TTC29, TLE1, NT5C, PTCH1, TLL1, YTHDC1, ELANE, YLPM1, CAMK2G, RAB27B, LMNB1, ZNF616, MEP1A, DNASE1,
NCOA7, RMDN2, HIVEP2, SMAP1, STK32B, TBX6, KDM3A, OR10J1, NPAS3, HADH, TUBG2, AHCY, PDLIM5, SDR16C5, HOXB8, LILRA2, ABHD13, CACUL1, IER3, KCNH5, EXOSC5, ZNF431, PGBD3, PKP2, SMYD5,
VAV3, F5, KCNH4, ZFP57, E2F3, PCMTD2, SYNJ1, YOD1, MTHFD1L, TATDN3, VWA2, TK1, SMCR8, ABCG2, FAM204A, RHOA, RPS26, RBBP9, CRTAP, SCRIB, CHL1, PKHD1L1, WDCP, HYCC2, KMT2D,
ADAM28, USP12, CTTN, ACD, SKIC8, ZNF320, SFRP1, STX3, RNF146, TRPC4AP, RAB3D, RCOR1, TATDN2, PNOC, CRYZ, PSMG4, KANSL2, SPMIP4, RNF157, NAB1, GPSM3, NSD2, TDRD3, C1orf105, ZNF711,
NES, SHB, BHLHA15, TCF4, PABPC4, PEX11G, GPC6, MTMR1, GLUD1, SOCS4, H2BC3, DHH, SAE1, NCAM2, LARP4, TUBA1B, RECQL, ARF3, HSPA13, CDYL2, MUC17, TCAF1, RFX7, MSL1, ASGR2,
ERICH1, FRAS1, RBM41, PMS2, FAM185A, PDCD4, IFT27, FCRL5, CTBS, TLR9, PEA15, CCDC28A, TJP1, THAP6, NLGN2, MXI1, RASIP1, F7, ZNF385C, ELP3, MAN1B1, ZNF843, ADCY6, SLC4A11, SF3B6,
LY6K, ZNF527, ARFRP1, ZNF460, ZFHX2, PML, UBE3D, RBMX2, SLC10A3, MEIOC, TRAJ5, ANAPC11, UBE2N, CAGE1, ZNF585B, CWF19L2, ZMIZ2, BLOC1S4, KDM3B, RBAK, FUT7, ALG10, POGZ, NDUFC2-KCTD14, RPS6KB1,
MRPL42, LAPTM5, RPS15A, QTRT1, DCAF10, FCHSD1, LCTL, MAP4K4, MSRB2, ARL15, MYO5A, CXXC4, POT1, CLINT1, MS4A13, RAB32, DYNC1LI1, MAP1LC3B, QTGAL, MGAT3, NUDC, TUFT1, TMTC3, DESI1, TNS3,
KCTD12, NANS, SLC22A17, TTC39C, THYN1, SOX12, AOPEP, DUOXA2, CHD7, SMIM7, ZNF621, LNPEP, CSK, TRBJ2-4, PCGF1, RPAP1, AIMP1, RAB3IP, SLC17A1, TSC22D4, GNG5, NUMBL, PVR, STIMATE, SF1,
MPDU1, SPINK13, PHTF1, ZBTB20, PLIN2, SOX7, FBXO15, ARID1A, MTA2, GTF2E1, GPR137B, RAB24, EMILIN2, MAP3K21, PRKG1, ALAD, OFCC1, WNT1, ZNF511-PRAP1, CCNDBP1, EIF1B, USP18, GCNT1, HEXIM1, TM4SF4,
TBC1D32, TRMT10C, ZDHHC9, HOXC6, HPCAL1, CDON, ADGRB3, PCDHGC3, ARB2A, CCNC, SCARF1, DLG3, POU5F1, RFLNA, WDR41, UNC79, TAF5, NBPF12, DOP1B, MAST2, APLF, RNF7, CLIP2, FGF9, ABCB10,
FAM186A, MALL, ZC3H4, ZNF805, KRTAP2-4, FASTK, AFG1L, DDX4, CHRNB4, COA6, IDE, NPM1, ECM1, SGCE, PPP1R9A, LYRM1, MED18, FAM110A, BLTP3B, VMAC, PLEKHA6, CDHR2, RABL6, NIPAL1, DUT,
NXPH4, RLN1, EVC, USP27X, ASPSCR1, CD2AP, PLXNB3, METTL13, LNP1, BIN3, NUDT7, ZNF662, CAMTA1, RNASE8, FH, MYD88, PPP2CA, HDAC6, DDX60, TALDO1, KCNN2, CFAP298, CTSC, ZNF106, KAT14,
UNC13D, PPP1R26, SLAIN2, PELO, SRGAP3, LRP5L, MB21D2, ZNF644, DPH5, BTBD19, CEP55, CCR10, TMEM61, ADAMTS3, ETV7, DOCK8, PALM, CTBP2, BICDL2, SLCO4A1, ANO7, POLR2D, PCDH7, CHCT1, LRRFIP1,
PCYOX1L, ST3GAL4, TSPAN32, ILDR2, PIGT, BCLAF1, XRCC6, FBLN5, MRM3, NPR3, RTN4RL2, FOXJ2, EPRS1, SUSD3, NIN, ZBTB8A, ANXA4, ABCB6, ANAPC5, APOE, TRAPPC12, CYLD, FOXN4, CACNA1C, PRKACA,
KCNN4, PIK3R6, TMEM154, ISX, HEATR4, ARMC2, NIPAL3, ORMDL2, SAMTOR, CYP2E1, ROM1, SAG, C5AR1, ASCC3, FZD2, ABCA3, LONRF3, ZNF177, ANGEL1, TGFBRAP1, MEDAG, PDE9A, RBM18, VPS33A, KIF14,
CNNM3, RSF1, ATP8A1, LRFN4, PRRC2A, PLK4, NHP2, CARHSP1, TAX1BP1, ANXA3, CFLAR, RNASEK, TUBA4A, DMPK, FBXO48, CC2D2A, ZER1, ESF1, TRIM33, IGBP1, PAX6, GRWD1, COXFA4, ALOX5, BDKRB1,
RUNX2, CPEB1, MEN1, FAM86C1P, GPR162, LTBR, HYAL2, F12, RMDN1, IGLL5, SLC38A10, GSX2, SNX3, RPH3A, CABLES2, PCBP2, KIAA1217, PCP4, NTAQ1, S100A1, ZNF571, DNAJC14, SAC3D1, ORMDL1, AZI2,
C9orf43, PTN, CCDC51, KLHL36, ARHGAP4, DAPK3, HEXB, LOXL2, THEM4, CDK13, MAPKAP1, SLC66A3, TRUB1, SIRPB1, SLC39A8, MAS1, NCF4, FRMD3, CRIP1, TMED1, SMKR1, CNTN6, MRPS26, GALNT1, EHMT2,
GPR4, DNAJB11, ARL6IP1, PRADC1, NICOL1, PHF12, COX15, B4GALNT2, SHKBP1, KTN1, SPG7, PEX3, KPNA7, BRMS1L, GPX1, TAF4, SPECC1, CNTNAP2, C14orf39, HMG20B, UBE2O, PRICKLE3, MALT1, SLC2A7, PTPRU,
TGFBR3L, CARS2, IGF2BP2, SHISA9, NOTCH3, ZNF608, NELFB, ARHGAP11B, TTI1, CLEC17A, CCN5, PADI2, ATP5MF, SFTPC, SPOUT1, THUMPD2, GAPVD1, LPGAT1, FBRSL1, NCR2, COX7A2, AJUBA, CR2, RFX1, MIA2,
AKAP7, SLC2A3, ZNF414, TNNT2, MOCS3, SPINT2, RPL13A, EIF2B2, RPS16, UVSSA, GSS, TXNRD3, MEIS2, EIF4G2, VANGL1, PARD6B, BMP3, ALDH6A1, ARSK, KANSL1L, SCAMP4, TMEM38A, NUP50, GPR132, ATF7IP,
FAM110C, MED4, AHRR, CREBBP, PGBD4, SLC2A4RG, PLEKHG3, MIX23, RBP5, CFAP95, MAP3K7, COL18A1, CADPS2, CHD5, F8, FAHD2A, CALM3, CMPK2, HNRNPF, WIPI2, SERPINA11, HMGN3, RPL3L, ETV6, SCAMP5,
VCPIP1, ID1, EEFSEC, PAQR6, MBTD1, ZNF852, NDST2, CYTH3, NT5DC1, BABAM1, GNA12, EPHX1, ZFP69B, CSTB, VPS13C, OCC1, NNMT, OR8D2, CCDC34, RNASE7, TSLIG1, TTC9, CNOT7, ARMC9, FAXC,
ORC2, EFCAB11, CLP1, SCN8A, TCTN3, PCDH15, RPRD2, UQCR10, CRIP2, ST8SIA1, SPIN1, ATF7, CUTA, SH3RF1, RNF166, ABHD15, LRFN2, CD63, COX8A, ANXA2, STARD3NL, B3GALT4, MTM1, C2CD2, DPY19L3,
RANBP3, MZT1, TMC1, PCSK9, MED8, PRKAB1, GMDS, STAT1, NUDT4B, FBF1, UPK3A, SLC25A42, PPFIA1, LMAN1L, HYLS1, UPF1, RIPOR2, UBA2, BMP4, JAK2, CCDC154, GCHFR, PREP, CORIN, MINDY4,
ENTREP2, THBD, FAM135B, PER1, MARCKSL1, CCT6B, CAT, FEM1A, NUDT14, MEX3B, BGLAP, IRGQ, RUVBL2, NEUROG2, SRF, FGF11, AEBP1, ZNF287, EMC1, RNF43, PPP1CC, RIC1, CENPM, SPMIP5, PROSER1,
HNRNPA3, ABCG1, EHD2, CWC27, SUN5, ZDHHC21, UBQLN1, TRIM27, MISP3, NISCH, SH2D1B, TRBJ2-1, UBALD2, ENAH, C5orf47, SPOP, NEK9, NCAPG2, SBF2, CYP2U1, AURKB, ANGPTL6, CENPX, CDC6, HELT,
DPH7, SLC7A11, RETREG3, ELMO3, RPF1, NLRX1, FOSL2, PGGHG, KBTBD3, KIAA2013, PPP3CB, CPLX1, ROCK2, ZBTB43, SLC16A5, ZNF503, DCBLD2, CXCL3, DYNC2H1, SMARCA2, UFC1, ETV5, DSE, BLID, ACTN3,
DDIAS, GTF3C4, NDUFAF5, PLCB2, RPL6, FBXL18, TESK1, TBC1D2B, CCDC88C, PSTPIP1, AGBL3, STK3, P2RY6, UGGT2, MPND, MGST3, KLHL10, DNA2, FAM32A, PRKAG3, MRPL19, CBX5, TACR2, CALCOCO1, CACNA2D4,
LOX, PTPRA, GTF2H1, SP140L, MEF2A, ADO, CIART, LIN37, PSMB4, CENPK, TRBJ1-6, DNAH11, DDX60L, CHML, CRBN, SGIP1, ZNF217, TRIM5, UBR2, ZNF18, GNG7, BRI3, TUT4, GGT7, SEMA3B,
PRDX6, KIF13A, STPG2, SLC16A11, MMS22L, ZDHHC2, PDZD2, CA9, STC2, ATL1, FBN3, FAM107B, CISD1, POLR1F, ITSN1, SURF6, FBLN7, MXD4, PPIC, ZNF740, ANKRD40CL, TCTA, DNAH2, DDX39A, RASSF1,
CHUK, CDC25C, RDX, BIVM, UBE2I, RETSAT, RAD50, PEX39, SLC25A1, DRG2, PAXBP1, IVNS1ABP, COQ10B, TP53INP1, ECHDC3, SP4, TXLNA, CHD8, CNBD2, POPDC2, LTA4H, RNPS1, RXRA, KDELR3, TMX1,
ARRDC1, NXN, GRIN3B, GPD1, STAMBPL1, DHX9, CIB1, ZNHIT1, GDF9, THY1, SAMD4A, SEC22C, BCO1, VPS36, ABCB7, LRRC10B, FZD6, AGL, HS3ST4, GABRR2, PBX1, SLC29A1, NADK2, CTNNA1, EPHX4,
COIL, MTIF3, ANKRD31, ZW10, ATF5, GOLIM4, MAPRE2, SAXO6, ZNF772, RPL36AL, KCNH3, MGST2, PRKAR2A, EGR3, AGA, SDF2, ZNF225, CRCP, PPFIA4, ARID4B, MAST4, RERE, ZNF613, GLYATL2, CHRDL2,
ZNF496, IGLJ7, SERGEF, GSDMD, MYNN, EIF3L, ATP5PB, AKAP5, HPDL, SLC25A25, ZFYVE1, GPRIN2, MINDY3, WDR20, SCNM1, RTN3, GAS2L2, ZBED5, LRRC8C, DAAM1, DTL, DCAF13, NFKBID, ZNF594, SERTAD1,
SLBP, CYB561, KPNB1, SKIDA1, LRRC57, SSR4, RFX2, DIP2C, RRM2B, DRC11L, ZNF165, JPH1, ACSS2, COL4A6, KIAA0930, EXOC5, ONECUT2, FAM89A, GNA15, ROR1, ARMC10, SMIM35, MARCHF2, NUDCD3, TSPAN4,
RSPO2, TNC, FTH1, MEAK7, PRKCQ, ZBED8, KIF3A, GBP4, EMC2, SNRNP35, CWC25, CHTOP, MPHOSPH9, SCGB2B2, DAZAP1, ACTR8, SLC35E3, UPK3BL1, NABP2, CTSE, AFG2A, FGF18, CNTN2, FBXO30, PTPN5,
CENPW, KCNQ3, MIS12, RIBC1, REG4, TRIM29, PURA, AOC1, AK7, CENPN, ARC, EIF2B4, CEP57, HIF3A, DPP8, DUSP28, IMP3, MRPL12, KRTAP4-6, POSTN, ACSBG1, SEPTIN4, PGF, DDR2, SHLD3,
CD320, TIGD5, ZNF286B, ARRDC2, DYNLT2, ASPNAT, ZNF502, AGO1, KCTD14, AGMAT, METTL26, CSE1L, GSTA1, FBXW4, NOC2L, FANCL, WASF1, OGFOD1, XDH, DERA, DUSP19, NKD2, ID3, TEX2, PLEKHA5,
GCLC, UTP6, STX10, UBXN6, PRX, NFKBIE, CELSR3, LVRN, TBC1D31, SLC22A9, AKAP6, FOXD3, MTFR2, C1orf174, HTATIP2, DDAH1, NOXO1, TUBB4A, ELF3, ANKRD44, KLK1, BMP1, KCNMB4, SASH3, PPP1R18,
ZNF280C, GLRX, WDR48, UMPS, FAM151B, PSMB6, MCM10, TMEM25, GLRX2, AEN, NEB, CCL20, SEC13, PDE6D, RPL22, CCDC92, ASB18, SLC25A14, CAP2, BRMS1, MYL6, CTTNBP2NL, UNC5D, NOL10, PRRT1,
LRRC31, IFNAR2, SLC22A5, STT3A, ACTR2, CDK12, FN1, ZNG1A, RARG, CHST8, SLC3A2, IFITM2, CALHM2, ELP1, MICOS10, APBB3, LRRC1, BNIP3, CTDNEP1, FAM171A2, DDX1, ST14, CLPSL1, ABTB3, MAN2B2,
SMIM12, NUP205, IL10RB, CSMD3, PPM1J, LNPK, ANKRD34B, GMPR2, CREG2, ZNF33A, RTL8A, CHTF8, PPP1R14B, MDGA2, KARS1, COA7, RNASEK-C17orf49, CLSPN, PAPSS1, FOXD1, SYS1-DBNDD2, CCNB3, GMCL1, PTPRZ1, RNASEH2A,
YIPF1, CACFD1, MT-ND3, ACBD4, SNPH, INPP1, DERL3, LIN7B, RPH3AL, CD22, SOX6, ACP5, CDH18, TACC1, KNOP1, DAPK2, CENPH, CTRC, GJC3, PGAM5, NELFE, ASAH2B, SLC9B2, LRR1, RNF31,
PAPOLA, ARRDC3, MTA3, ACSM3, CRLF1, CARMIL2, RACK1, CAMSAP1, RIC8A, ELL3, DOC2A, CGRRF1, SRSF2, ENSA, TRAF3IP2, GRAMD4, KIF2C, PSMD2, TRIM52, LETM2, ANKRD13C-DT, TMEM231, RNPEP, MRPS22, KLHL4,
CEP78, MT-ND2, BRD4, OSER1, FOXO6, QSER1, PSMA7, ANGPT1, PCBD2, QARS1, PLEKHG2, EEF1E1, SPRYD3, SENP5, NFE2L3, ATF3, RTN2, VWA5A, ETS2, ZNHIT2, AMDHD2, PPIE, LRG1, ZNF197, ANKRD13D,
SEC16A, RPP25L, ASPH, ADORA2B, CBFA2T2, MAP2K4, NOP53, NDUFAF3, ILRUN, GLYCTK, GNGT2, NDUFB11, UBE3C, SLC23A2, RORC, CXorf58, ZNF850, TIGD4, PURG, SEC14L2, SLC35E2B, SHMT2, DPH3, DUSP12, ISLR2,
ISY1, DNAL1, TBCK, TRIM46, RABGEF1, TMEM170A, ZNF470, TTLL11, CDKL5, MAP1A, ANO9, TICAM2, IFI16, PRXL2B, PCED1A, FLAD1, GAL3ST4, PARD3, GLB1L, FLNA, ZBBX, FOXN2, SEPHS2, ZSWIM8, MYL5,
VPS39, USP49, RBX1, CADM1, UBE2V2, SLC5A5, CAMTA2, ATAD5, SNX18, ANAPC2, PLEKHA7, PINX1, RAB29, SMAP2, ADCK5, YTHDF3, TRIP10, LMLN, RTEL1-TNFRSF6B, CCDC32, FAM174C, PPP2R3A, TAF11, DPH6, ARSB,
SLURP1, SELENOH, WDR91, CCSAP, ADAMTS10, SDHAF2, AP3B1, EXOC8, NAALAD2, PLXNB1, NCDN, NDC80, POLQ, CHD6, FXYD5, PKIA, GPANK1, LSM6, PDLIM4, OPA3, RPS11, PRSS23, ZFYVE9, CSGALNACT1, CLIC5,
ZMYM2, HAMP, BNC2, SLC13A2, SSBP1, PSMB3, AGXT, ZNF354A, SLC25A29, CELF6, PRTN3, JMJD1C, AMD1, C6orf58, CCNE1, RCHY1, ZNF567, SLC6A6, CHSY3, KHDRBS2, BTNL9, TTC31, HAVCR2, CEP57L1, KCTD9,
AKAP17A, CDC42EP3, ZNF174, MALRD1, LANCL2, RHCG, DR1, IGDCC4, TMEM147, SLC1A3, ATP10A, CASTOR3P, ATG14, CLCN3, TEX264, TSR2, PLEKHM3, LAMTOR4, MRPL2, RAB3GAP1, WDR1, PHF21B, RNF223, PAM16, ZNF333,
ZNF443, FOCAD, RAC1, L3MBTL1, CLDN18, POLR3E, GRAMD1A, ESR2, CA13, ATF1, PGPEP1, BET1, RWDD2B, ZNF841, MAPK13, ANKRD12, TM9SF3, CHRNB1, NLRP3, NRG2, POPDC1, ZFP69, HAUS6, NME3, OPRL1,
TSPYL1, EPHA1, TTC7B, NHS, PAK1, ZNF544, HSPE1-MOB4, TBL3, RRP1B, SRSF11, ESYT3, WDR86, PTGER3, ISCA1, ZNF879, ABT1, IL21, KRIT1, ARHGEF28, LGR6, DOT1L, TENT4B, CDC25B, KAZN, ZNF195,
EIF3I, RAB33B, EEA1, NFATC3, RASL12, CD38, CCDC28B, RABGGTB, PACS1, TMEM177, REEP2, SMPDL3B, AGAP3, PUM3, SLC17A5, SUSD4, ALDOA, SH3YL1, ARID4A, SECTM1, CFAP144, SMG5, RNF169, LMOD1, TMEM150C,
IKZF5, ATL2, FGF14, APH1A, COPG1, JARID2, VWA5B2, PMF1, NAA80, EGF, BAP18, CCDC54, NUS1, CDC42BPB, SREK1, TRIM39, VAV1, RWDD3, ARFGAP2, SLC66A2, UQCRC1, GDAP1, VPS37C, OSM, ARHGAP12,
PISD, LRRC8E, TNFSF9, MSANTD2, IFNLR1, AJM1, TMEM106C, MCTP2, FHIP1B, EXT1, NUDT13, GPX7, DNAAF8, PPP1R37, RNASE4, PRSS22, LSG1, ELP2, TMX2, ATP6V0B, SPEF2, CDH23, LONP2, AURKA, SPAG17,
GSDMB, BTBD6, SLX4, TNKS2, NME5, SENP1, SPTLC2, CSNK1D, GDF15, MRPS16, FAAP20, ORAI2, CELA3A, ZNF793, GID4, TTC21B, CHST2, TSKU, AKAP1, JAK1, PGRMC2, SLC25A22, RGL1, RPL8, RPE,
TMEM97, HK2, CXCL2, CCDC9, SHLD2, TLR3, DTWD2, DDX11, SMAD3, PTBP3, PSKH1, FAM218A, RUNX1, DOCK7, ANKHD1, COX7A2L, MSTO1, ZNF540, SUCO, GDF5, ATXN1, IZUMO1, TTC39B, CD6, ANKRD11,
SCEL, RAPGEF1, PIAS1, STK11, CREBRF, SSB, CCL3L1, LY9, ADD1, SLC16A13, NKG7, SLFN13, CD55, EPHA2, EOMES, SERINC3, NCBP2AS2, RBP7, FCHSD2, NDUFA6, RIOK2, RDH13, CCDC124, SAMM50, SENP7,
TMEM9, COQ8B, NOP16, UBE2R2, SNRNP200, ZNF480, STARD9, KANK3, BBS5, ALKAL2, RPL29, TAB3, COASY, FECH, BIVM-ERCC5, EXO5, DSG2, STARD10, SLC51B, TYW2, STXBP4, RMC1, RPUSD1, RAB8A, CDC20B,
IRF2BPL, MRPL55, RFX8, AFG3L2, STAT2, KCTD2, ACP1, CAMSAP3, FZD8, DCP2, GLO1, MAPT, HECTD2, PLS1, FBXO9, POP7, SLC35A1, BARX2, COG4, GALK1, ING1, NAT1, CCS, TPP2, SH2D6,
SH3TC2, BPHL, HNRNPR, MGME1, REC8, MAB21L4, DUSP26, CCDC14, ZGRF1, FOXP2, CCDC70, SHMT1, PILRB, ZNF260, SPAG1, CCNB1, NCSTN, RFC4, NKX6-1, PLK5, RASGRP2, DEDD2, GRAMD2B, ARLN, CDIP1,
PRPF6, RHPN2, NYX, NPTN, GTPBP8, HMGCS1, RHOJ, PLK1, ANKEF1, DNAH10, SLC16A1, RBM23, SPATA17, PSMD6, YWHAG, RASL11A, MTNAP1, NDUFB10, USF3, IMPDH2, ATPSCKMT, CD276, CPAMD8, ALG12, ZPR1,
PRPF4, GNAI1, JAG1, KIAA2012, MACROD2, AP3M1, SBF1, KALRN, SASH1, EEF1B2, BOLL, ACO1, MRPL28, PRF1, ICMT, ACVR2B, IMP4, FBXO27, ZFP36L2, CRLF3, APTX, ZSCAN25, RPL34, CHAC2, CDC37L1,
TMEM187, RALGPS1, SHANK1, SNAPC2, AGO4, ZNF391, AGRN, ZMYM4, TFCP2L1, HUWE1, ZC3H10, RRP1, HECW1, NDUFS8, RAET1L, RPS8, NEURL3, GRIN2A, DYNLT3, TCF3, CTTNBP2, RPL35, SURF2, YTHDF2, CYP4B1,
INKA2, PSMD9, HMGN5, ANKRD27, DEPDC4, CRABP2, TRAK1, GLB1L2, AMFR, RIOK3, SYF2, ZNF337, KCTD5, DNPH1, EID2B, SPMAP1, ZNF419, DEPDC1, ZNF436, NOL3, RNF111, PAX9, SPRYD7, IGSF3, NUCB1,
KDM5D, ARMC12, RABL3, ZC3H11A, CYGB, ADRA2B, ABCA10, PSMG1, NME7, EIF2S3, MAP3K4, RAB30, THRB, DRC3, TAS2R14, WDR11, CCR8, PTK6, SEMA5A, COL23A1, HOXB6, AP5M1, MRGBP, HS3ST3B1, CD70

Transcription factor: ZEB1 (zinc finger E-box binding homeobox 1)
